PD226078
Homo sapiens, Probes & Drugs

Targets (6):
- GAA (alpha glucosidase): biochemical pActivity 6.1
- HTT (huntingtin): biochemical pActivity 6.0
- HSD17B10 (hydroxysteroid 17-beta dehydrogenase 10): biochemical pActivity 7.5
- AMPC: biochemical pActivity 4.3
- MAPT (microtubule associated protein tau): biochemical pActivity 4.9
- MAPK1 (mitogen-activated protein kinase 1): biochemical pActivity 4.4
